complement-dependent cytotoxicity
Sus scrofa, Gene Ontology annotations

Cell killing caused by the membrane attack complex formed following complement activation.

Identifier: GO:0097278
Parent terms: is a cell killing
Aspect: biological process
Evidence codes: IEA electronic annotation

Genes annotated directly (1):
- RAB27A (RAB27A, member RAS oncogene family): involved in, IEA
